TG(20:2n6/15:0/o-18:0)
Homo sapiens, Harmonizome dataset HMDB Metabolites of Enzymes

Link: http://www.hmdb.ca/metabolites/HMDB53289
Set type: metabolite
Association: protein-metabolite associations by manual literature curation
Measurement: association by literature curation

Genes (34):
- APOA1 (apolipoprotein A1)
- APOA4 (apolipoprotein A4)
- APOA5 (apolipoprotein A5)
- APOB (apolipoprotein B)
- APOC3 (apolipoprotein C3)
- APOE (apolipoprotein E)
- CD36 (CD36 molecule (CD36 blood group))
- CEL (carboxyl ester lipase)
- CES1 (carboxylesterase 1)
- CETP (cholesteryl ester transfer protein)
- CPT1A (carnitine palmitoyltransferase 1A)
- CPT1B (carnitine palmitoyltransferase 1B)
- CPT2 (carnitine palmitoyltransferase 2)
- DGAT1 (diacylglycerol O-acyltransferase 1)
- DGAT2 (diacylglycerol O-acyltransferase 2)
- LIPA (lipase A, lysosomal acid type)
- LIPC (lipase C, hepatic type)
- LIPE (lipase E, hormone sensitive type)
- LIPF (lipase F, gastric type)
- LIPG (lipase G, endothelial type)
- LPL (lipoprotein lipase)
- MGLL (monoglyceride lipase)
- MOGAT1 (monoacylglycerol O-acyltransferase 1)
- MOGAT2 (monoacylglycerol O-acyltransferase 2)
- MOGAT3 (monoacylglycerol O-acyltransferase 3)
- MTTP (microsomal triglyceride transfer protein)
- P4HB (prolyl 4-hydroxylase subunit beta)
- PLB1 (phospholipase B1)
- PNLIP (pancreatic lipase)
- PNLIPRP1 (pancreatic lipase related protein 1)
- PNLIPRP2 (pancreatic lipase related protein 2 (gene/pseudogene))
- PNPLA3 (patatin like domain 3, 1-acylglycerol-3-phosphate O-acyltransferase)
- PNPLA4 (patatin like domain 4, phospholipase and triacylglycerol lipase)
- SLC27A1 (solute carrier family 27 member 1)
